microRNA set: NONMMUG014882
Species: Mus musculus
Database: miEAA, NPInter mature

microRNAs (5):
mmu-miR-181a-5p, mmu-miR-181b-5p, mmu-miR-181c-5p, mmu-miR-181d-5p, mmu-miR-217-5p
